female meiosis I
Mus musculus, Gene Ontology annotations

The cell cycle process in which the first meiotic division occurs in the female germline.

Identifier: GO:0007144
Synonyms: female meiosis I nuclear division
Parent terms: is a meiosis I; is a female meiotic nuclear division
Child terms with annotated genes: spindle assembly involved in female meiosis I (5)
Aspect: biological process
Evidence codes: IBA biological aspect of ancestor; IMP mutant phenotype

Genes annotated directly (10):
- Trip13 (thyroid hormone receptor interactor 13): acts upstream of or within, IMP (occurs in ovary) PMID:17696610
- Trim75 (tripartite motif-containing 75): involved in, IMP (occurs in oocyte) PMID:26974323
- Meioc (meiosis specific with coiled-coil domain): involved in, IMP PMID:26742488; IBA
- Mlh3 (mutL homolog 3): acts upstream of or within, IMP (occurs in oocyte) PMID:12091911
- Hsf2bp (heat shock transcription factor 2 binding protein): involved in, IMP PMID:32845237
- Ubb (ubiquitin B): acts upstream of or within, IMP (occurs in oocyte) PMID:18070917
- Cdc25b (cell division cycle 25B): acts upstream of or within, IMP (occurs in oocyte; occurs in germ cell of ovary) PMID:11912493
- Brme1 (break repair meiotic recombinase recruitment factor 1): involved in, IMP PMID:32845237
- Meiob (meiosis specific with OB domains): involved in, IMP PMID:24068956; IMP PMID:24240703
- Dmc1 (DNA meiotic recombinase 1): involved in, IMP PMID:9660953; IMP PMID:9660954

Further genes annotated to more specific terms (5):
Aurka, Ccnb2, Cenpe, Fbxo5, Ndc80
